Organism: Homo sapiens
Source: Gene Ontology annotations
Aspect: biological process
Evidence codes: IDA direct assay; IEA electronic annotation

Genes annotated directly (4):
- CYP21A2 (cytochrome P450 family 21 subfamily A member 2): involved in, IEA
- CYP2B6 (cytochrome P450 family 2 subfamily B member 6): involved in, IDA PMID:19651758
- DHRS4 (dehydrogenase/reductase 4): involved in, IDA PMID:18571493; IDA PMID:19056333
- NMT1 (N-myristoyltransferase 1): involved in, IDA PMID:22865860

Further genes annotated to more specific terms (68):
- ADH4 (alcohol dehydrogenase 4 (class II), pi polypeptide)
- AIFM2 (AIF family member 2, ferroptosis suppressor)
- AKR1A1 (aldo-keto reductase family 1 member A1)
- AKR1B1 (aldo-keto reductase family 1 member B)
- AKR1B10 (aldo-keto reductase family 1 member B10)
- AKR1C1 (aldo-keto reductase family 1 member C1)
- AKR1C2 (aldo-keto reductase family 1 member C2)
- AKR1C3 (aldo-keto reductase family 1 member C3)
- AKR1C4 (aldo-keto reductase family 1 member C4)
- AKR7A2 (aldo-keto reductase family 7 member A2)
- BDH1 (3-hydroxybutyrate dehydrogenase 1)
- CACNA1H (calcium voltage-gated channel subunit alpha1 H)
- CBR1 (carbonyl reductase 1)
- CBR3 (carbonyl reductase 3)
- CBR4 (carbonyl reductase 4)
- COQ2 (coenzyme Q2, polyprenyltransferase)
- COQ3 (coenzyme Q3, methyltransferase)
- COQ4 (coenzyme Q4)
- COQ5 (coenzyme Q5, methyltransferase)
- COQ6 (coenzyme Q6, monooxygenase)
- COQ7 (coenzyme Q7, hydroxylase)
- COQ8A (coenzyme Q8A)
- COQ8B (coenzyme Q8B)
- COQ9 (coenzyme Q9)
- CYP11A1 (cytochrome P450 family 11 subfamily A member 1)
- CYP11B1 (cytochrome P450 family 11 subfamily B member 1)
- CYP11B2 (cytochrome P450 family 11 subfamily B member 2)
- CYP17A1 (cytochrome P450 family 17 subfamily A member 1)
- CYP46A1 (cytochrome P450 family 46 subfamily A member 1)
- CYP4F11 (cytochrome P450 family 4 subfamily F member 11)
- CYP4F12 (cytochrome P450 family 4 subfamily F member 12)
- CYP4F2 (cytochrome P450 family 4 subfamily F member 2)
- CYP4F3 (cytochrome P450 family 4 subfamily F member 3)
- CYP4F8 (cytochrome P450 family 4 subfamily F member 8)
- DHRS9 (dehydrogenase/reductase 9)
- EDNRB (endothelin receptor type B)
- FDX2 (ferredoxin 2)
- FDXR (ferredoxin reductase)
- FSHB (follicle stimulating hormone subunit beta)
- GATD1 (glutamine amidotransferase class 1 domain containing 1)
- GGCX (gamma-glutamyl carboxylase)
- GLO1 (glyoxalase I)
- HAGH (hydroxyacylglutathione hydrolase)
- HSD11B2 (hydroxysteroid 11-beta dehydrogenase 2)
- HSD17B1 (hydroxysteroid 17-beta dehydrogenase 1)
- HSD17B10 (hydroxysteroid 17-beta dehydrogenase 10)
- HSD17B3 (hydroxysteroid 17-beta dehydrogenase 3)
- HSD17B6 (hydroxysteroid 17-beta dehydrogenase 6)
- HSD3B1 (hydroxy-delta-5-steroid dehydrogenase, 3 beta- and steroid delta-isomerase 1)
- LHB (luteinizing hormone subunit beta)
- NDUFA9 (NADH:ubiquinone oxidoreductase subunit A9)
- NQO1 (NAD(P)H quinone dehydrogenase 1)
- NQO2 (N-ribosyldihydronicotinamide:quinone dehydrogenase 2)
- PARK7 (Parkinsonism associated deglycase)
- PDSS1 (decaprenyl diphosphate synthase subunit 1)
- PDSS2 (decaprenyl diphosphate synthase subunit 2)
- PNKD (PNKD metallo-beta-lactamase domain containing)
- RTN4IP1 (reticulon 4 interacting protein 1)
- SCP2 (sterol carrier protein 2)
- SIRT6 (sirtuin 6)
- SRD5A1 (steroid 5 alpha-reductase 1)
- SRD5A2 (steroid 5 alpha-reductase 2)
- STARD7 (StAR related lipid transfer domain containing 7)
- SULT1C4 (sulfotransferase family 1C member 4)
- TPI1 (triosephosphate isomerase 1)
- UBIAD1 (UbiA prenyltransferase domain containing 1)
- VKORC1 (vitamin K epoxide reductase complex subunit 1)
- VKORC1L1 (vitamin K epoxide reductase complex subunit 1L1)

GO term: ketone metabolic process
The chemical reactions and pathways involving any of a class of organic compounds that contain the carbonyl group, CO, and in which the carbonyl group is bonded only to carbon atoms, as carried out by individual cells. The general formula for a ketone is RCOR, where R and R are alkyl or aryl groups.
Identifier: GO:0042180
Synonyms: ketone metabolism
Parent terms: is a metabolic process
Child terms with annotated genes: menaquinone metabolic process (6); methylglyoxal metabolic process (6); aldosterone metabolic process (4); cortisol metabolic process (7); ketone biosynthetic process (33); ketone catabolic process (12); vitamin K metabolic process (13); progesterone metabolic process (12); daunorubicin metabolic process (9); doxorubicin metabolic process (10); brexanolone metabolic process (2); quinone metabolic process (21)
